Gene list: Mitochondrial translation initiation
Species: Homo sapiens
Database: Harmonizome dataset Reactome Pathways 2014
Description: The process preceding formation of the peptide bond between the first two amino acids of a protein in a mitochondrion. This includes the formation of a complex of the ribosome, mRNA, and an initiation complex that contains the first aminoacyl-tRNA. (Gene Ontology, GO_0070124)
Link: http://www.reactome.org/PathwayBrowser/#/R-HSA-5368286
Set type: pathway

Genes (84):
MRPS24, MRPL18, MRPS31, MRPS18A, MRPL20, MRPL55, MRPL43, MRPL22, MRPL51, MRPL52, MRPS17, GADD45GIP1, MRPL27, MRPL46, PTCD3, MRPL28, CHCHD1, MRPL38, MRPS26, MRPL19, MRPL13, MRPS33, MRPL4, MRPL14, MRPL16,
MRPS21, MRPL21, MRPL15, MRPL49, DAP3, MRPS10, MRPS30, MRPS28, MRPL58, MRPS14, MRPS12, MRPL10, AURKAIP1, MRPS25, MRPL53, MRPL42, MRPL3, MRPL40, MTFMT, MRPL45, MRPL35, MRPL17, MRPS27, MRPL36, MRPL32,
MRPS15, MRPS22, MRPS34, MRPL2, MRPL41, MRPL23, MRPL12, MRPS7, MRPS23, MRPS9, KGD4, MRPS11, MRPL39, MTIF3, MRPL34, MRPL30, MRPL48, MRPL1, MRPL24, MRPL50, MRPS35, MRPL44, MRPL11, MRPL37, MRPL33,
MRPL54, MTIF2, MRPS16, MRPL9, MRPS18C, MRPL47, MRPS18B, MRPS5, MRPS6
